# positive regulation of blood vessel branching

Organism: Canis lupus familiaris
Source: Gene Ontology annotations
Aspect: biological process
Evidence codes: IEA electronic annotation

Any process that activates or increases the frequency, rate or extent of blood vessel branching.

Genes annotated directly (3):
- CTNNB1 (catenin beta 1): involved in, IEA
- ABL1 (ABL proto-oncogene 1, non-receptor tyrosine kinase): involved in, IEA
- SIRT6 (sirtuin 6): involved in, IEA

Identifier: GO:1905555
Synonyms: positive regulation of branching involved in blood vessel morphogenesis; up regulation of branching involved in blood vessel morphogenesis; up regulation of patterning of blood vessels; up-regulation of branching involved in blood vessel morphogenesis; up-regulation of patterning of blood vessels; upregulation of branching involved in blood vessel morphogenesis
Parent terms: is a positive regulation of angiogenesis; is a positive regulation of morphogenesis of an epithelium; is a regulation of blood vessel branching
Regulates: positively regulates branching involved in blood vessel morphogenesis
